NLRP6 inflammasome complex assembly
Macaca mulatta, Gene Ontology annotations

The aggregation, arrangement and bonding together of a set of components to form a NLRP6 inflammasome complex.

Identifier: GO:0140739
Parent terms: is a canonical inflammasome complex assembly
Aspect: biological process
Evidence codes: IEA electronic annotation

Genes annotated directly (1):
- NLRP6 (NLR family pyrin domain containing 6): involved in, IEA
